Organism: Homo sapiens
Source: Alliance of Genome Resources disease annotations
Evidence codes: IAGP association of genotype and phenotype

Associated genes (1):
- GRXCR2 (glutaredoxin and cysteine rich domain containing 2): implicated, IAGP

Disease: autosomal recessive nonsyndromic deafness 101
An autosomal recessive nonsyndromic deafness that has material basis in mutation in the GRXCR2 gene on chromosome 5q32.
Identifier: DOID:0110462
Synonyms: autosomal recessive deafness 101; AUTOSOMAL RECESSIVE NONSYNDROMIC HEARING LOSS 101; DEAFNESS, AUTOSOMAL RECESSIVE 101; DFNB101; GRXCR2-related condition
Parent terms: is a autosomal recessive nonsyndromic deafness
